# positive regulation of DNA-templated transcription, elongation (GO:0032786)

Organism: Saccharomyces cerevisiae
Source: YeastEnrichr library GO Biological Process 2018
Set type: genes annotated to a Gene Ontology biological process

Genes (50):
JHD1, MOT2, FKH2, SPT6, PAF1, RPH1, ELC1, SGV1, CDC36, CTK1, POP2, ASF1, SPT16, CDC73, SPT4, NOT3, PFD1, CTK2, RSC6, THO2, CDC39, VPS15, DST1, HMT1, GIM5,
VPS34, CTR9, RPT4, CCR4, HPR1, CAF40, NOT5, TFG2, ESA1, GIM3, SPT5, RTF1, YNG1, CET1, CTK3, NAP1, RPT6, XRN1, GCN5, CAF130, LEO1, PDP3, YKE2, NPL3, SUB1
